Organism: Arabidopsis thaliana
Source: Gene Ontology annotations
Aspect: biological process
Evidence codes: IMP mutant phenotype

Genes annotated directly (1):
- CYP71 (cyclophilin71): acts upstream of or within, IMP PMID:17704213

GO term: sepal formation
The process that gives rise to the sepal. This process pertains to the initial formation of a structure from unspecified parts.
Identifier: GO:0048453
Parent terms: is a floral organ formation; part of sepal morphogenesis
